# GOBP_INNATE_IMMUNE_RESPONSE_IN_MUCOSA

Organism: Mus musculus
Source: MSigDB 2026.2.Mm, GO biological process

innate immune response in mucosa

Members (35):
- Apoa4 (apolipoprotein A-IV)
- Bpifb1 (BPI fold containing family B, member 1)
- Camp (cathelicidin antimicrobial peptide)
- Cldn2 (claudin 2)
- Defb1 (defensin beta 1)
- Defb10 (defensin beta 10)
- Defb11 (defensin beta 11)
- Defb2 (defensin beta 2)
- Defb37 (defensin beta 37)
- Defb38 (defensin beta 38)
- Defb39 (defensin beta 39)
- Defb40 (defensin beta 40)
- Defb9 (defensin beta 9)
- Ear1 (eosinophil-associated, ribonuclease A family, member 1)
- Ear10 (eosinophil-associated, ribonuclease A family, member 10)
- Ear14 (eosinophil-associated, ribonuclease A family, member 14)
- Ear2 (eosinophil-associated, ribonuclease A family, member 2)
- Ear6 (eosinophil-associated, ribonuclease A family, member 6)
- Fau (FAU ubiquitin like and ribosomal protein S30 fusion)
- H2bc12 (H2B clustered histone 12)
- H2bc14 (H2B clustered histone 14)
- H2bc18 (H2B clustered histone 18)
- H2bc21 (H2B clustered histone 21)
- H2bc22 (H2B clustered histone 22)
- H2bc26 (H2B clustered histone 26)
- H2bc27 (H2B clustered histone 27)
- H2bc3 (H2B clustered histone 3)
- H2bc9 (H2B clustered histone 9)
- Il4 (interleukin 4)
- Ltf (lactotransferrin)
- Nod2 (nucleotide-binding oligomerization domain containing 2)
- Pla2g1b (phospholipase A2, group IB, pancreas)
- Rnase2b (ribonuclease, RNase A family, 2B (liver, eosinophil-derived neurotoxin))
- Rpl39 (ribosomal protein L39)
- Sftpd (surfactant associated protein D)

Exact source: GO:0002227
